microRNA set: ACAA2
Species: Homo sapiens
Database: miEAA, miRTarBase mature

microRNAs (34):
hsa-miR-124-3p, hsa-miR-1273h-5p, hsa-miR-143-5p, hsa-miR-149-3p, hsa-miR-186-5p, hsa-miR-24-3p, hsa-miR-26b-5p, hsa-miR-30b-3p, hsa-miR-30c-1-3p, hsa-miR-30c-2-3p, hsa-miR-3122, hsa-miR-3689a-3p, hsa-miR-3689b-3p, hsa-miR-3689c, hsa-miR-383-3p, hsa-miR-3913-5p, hsa-miR-4284, hsa-miR-450a-1-3p, hsa-miR-4728-5p, hsa-miR-5693, hsa-miR-6499-3p, hsa-miR-6513-5p, hsa-miR-6776-5p, hsa-miR-6779-5p, hsa-miR-6780a-5p,
hsa-miR-6785-5p, hsa-miR-6788-5p, hsa-miR-6799-5p, hsa-miR-6844, hsa-miR-6883-5p, hsa-miR-7106-5p, hsa-miR-7977, hsa-miR-887-5p, hsa-miR-9-5p
